# PMC8628461-12920 2021 1134 MOESM1 ESM.xlsx-GSE84796 Human down-DEGs Down

Organism: Homo sapiens
Source: Enrichr library Rummagene signatures
Set type: gene sets mined from supplementary tables of open-access papers
Resource: https://rummagene.com/

Labelled down (446):
SSTR1, MOSPD1, CHEK2, TFF1, OTUD7A, TGM6, AQP7P3, GPR4, FAM167B, RNF212, MAGEB1, RASSF10, VAV2, RRAD, PRLHR, CDX1, WWC1, ATXN2L, OR10A2, AVEN, MYL7, METTL21A, TMEM40, PRH2, ATXN7L2,
HSBP1L1, PPP1R1A, LCE3B, TESC, MYPN, STARD10, GGN, GLIS2, ABLIM2, FAM222A, ABCC5, HRH2, RNF6, LRRC8E, LYVE1, TRPC4, TCF24, DEFB128, CELA3B, PEDS1-UBE2V1, CEACAM6, PRB3, ANK2, MAGEB4, HES6,
SNX22, DYRK3, CEP85L, PAQR5, IDH2, SBK3, HOPX, PHF21B, PPIL1, MRGPRF, PITPNM1, TNFRSF19, GPSM2, TUBA3C, CACNG4, BCAR1, OCM, SPHK1, PRB2, IL17RB, PDE4A, SOX10, CRY1, GRID2IP, ACTN3,
GLYAT, TRMU, APOBEC2, RIMKLA, AQP7B, UAP1, TLCD1, ACR, SEMA6B, MEX3D, TUSC1, HSD3B1, PTGER3, CRIP3, OR10A5, NECTIN1, LMO1, CHDH, ASPG, NUP98, LARGE1, FNDC5, SLC4A1, OR5K3, DHRS7C,
ATP8A2, ADGRL1, EMX1, FBLIM1, NANP, PYGM, TRIM10, MYRFL, MYOG, KCNJ15, FKBP4, OTUD6A, SORCS1, CPTP, CDC42, LARGE2, TMEM38A, GFI1B, NTRK3, CEACAM1, PCP4L1, PDE4D, GPD1, LCE3D, MSI2,
PLEKHO1, INO80D, S100A7, AIDA, ART5, PDE10A, PSG6, OCIAD2, SRRM3, ADRB1, BOD1, AMD1, GTPBP6, DCHS2, CDKN3, LCE3E, KCNG1, PTPRU, GTF2IRD1, UTP11, MID1IP1, SPC24, PTK2, CENPN, B4GALT6,
ADARB2, RPH3A, ATP5MC1, MRPS6, RAP1GAP2, RPL27A, PSG1, HOOK1, RHOV, NPC1L1, LPCAT3, ATP1A4, FER1L5, MYOT, PSG8, CACNA2D3, CD59, P2RX3, ESRRA, NFIL3, TMEM63C, PSG9, NAMPT, MATCAP2, SYT7,
LCN9, DCAF12L1, ETNPPL, RASL10B, SACK1G, KLHL40, GRIK3, TRMT9B, CDCA2, PVR, CA13, PRH1, KRTAP4-6, KCNIP2, RAB15, CNN1, C1QTNF1, TPD52, OR1L4, SNCB, AGAP3, EGLN1, CACNA1B, USP2, CNTNAP3C,
OCM2, CD79A, GNMT, FOXI3, COQ5, S100A7A, EVA1A, KRABD3, SACK1B, TTYH1, IL15RA, NUDT4, CYCS, LMF2, PLK2, PROSER1, KRTAP3-1, FAM78B, PRB1, KIAA1217, CEACAM5, WNT3, PLA2G4F, SLC6A18, MGST1,
PITPNM2, KLHL41, TUBA3D, ELF3, RBM38, MAGEB6B, NT5DC2, CA14, BOD1L2, RTN4RL1, NACC2, NQO2, RHEB, MPP2, RTN4RL2, H1-7, CENPV, DBNDD2, FAM89A, SHBG, RASGRP2, PSG4, GPT, VANGL2, KDF1,
CREM, LRRC38, KRTAP4-7, GPX3, FOXD3, TCOF1, KCNN2, JMJD6, KRTAP12-2, KISS1, RANBP6, DCAF12L2, WSCD1, GTF3A, TENT5B, MAGEB2, CELA3A, NIPSNAP3A, SPATA24, MS4A18, KNG1, MMACHC, COX20, ENDOG, CHAC2,
ARHGEF16, LONRF3, COMTD1, WDR62, JPH1, IRS1, MSX1, SLC34A3, EREG, CNTNAP3B, TTC9B, SUSD4, HSD3B2, KCNA7, PTH1R, KRTAP3-3, MLXIPL, RNF126, PRB4, PEDS1, SLC43A3, ZNF219, GRIK2, NLRP14, PPP1CC,
CDH16, AREG, GRAMD4, S100A7P3, SLC2A13, NR4A3, S1PR3, ABRA, PPM1J, TONSL, CABLES2, RRP12, COQ8A, KCNJ11, KRTAP4-12, NSG1, AURKA, MAP7D3, IFRD2, HMOX2, AIG1, CEACAM7, PCBP3, VIPR2, DNAJB5,
UMOD, RBPMS2, HAMP, SERPINA6, HMX1, RGS9BP, SLCO5A1, GPR45, S100A16, LAMA4, PCDH20, CGA, PSG7, SREBF1, TMEM198, AOPEP, DESI1, SMCR8, KRTAP12-3, CTRC, SV2C, MYO19, BAG1, TMEM171, PYGO1,
MPRIP, TCP11L2, KIF26B, LGI3, SYPL2, LTK, KRTAP4-11, XIRP1, LSAMP, ADAM11, WNT3A, GNAO1, TFE3, PDE4DIP, SLC6A9, OR10G2, EDN2, SGMS2, CNIH2, LARP6, FERMT2, SPRY3, EIF4EBP2, COX5A, WFDC2,
NRG4, TM4SF1, RAD1, ASB2, RASGRP3, TRIP13, KCNJ5, CEL, SLC20A2, FNDC9, OR6K2, TRIM47, MTFP1, CCDC85C, TMEM63B, ENO3, GABRR3, SLC39A14, MYH6, LCE3A, MET, PTPRH, CNTNAP3, PSG3, GPX6,
CCDC69, INSYN1, C8G, E2F8, UTY, KIAA1958, SLC36A4, LCE3C, BMP7, MAGEB6, P2RY2, FFAR4, FURIN, MARVELD2, TJP2, OSBPL6, PTDSS1, PRDX6, KLHDC8B, OR1L6, PARD6B, FHIP1A, BEST3, UBE2QL1, NIPSNAP3B,
USP31, H2AZ1, PKLR, ERCC2, CDH9, GATA4, RAB3IP, SLC5A10, DGKD, FOSL1, RHOD, SYT3, AQP7, TUBB2A, PDE9A, SACK1F, ATP2A2, ABCG1, MOG, PIM3, PIM1

Study: PMC8628461, GSE84796
